Pathway: Mycophenolic Acid Metabolism Pathway
Species: Homo sapiens
Database: PathWhiz, Enrichment Map gene sets
Identifier: PW000628

Genes (16):
- CYP2C8 (cytochrome P450 family 2 subfamily C member 8)
- SLCO1B1 (solute carrier organic anion transporter family member 1B1)
- ABCG2 (ATP binding cassette subfamily G member 2 (JR blood group))
- IMPDH2 (inosine monophosphate dehydrogenase 2)
- SLCO1B3 (solute carrier organic anion transporter family member 1B3)
- CES1 (carboxylesterase 1)
- UGT1A7 (UDP glucuronosyltransferase family 1 member A7)
- UGT2B7 (UDP glucuronosyltransferase family 2 member B7)
- CYP3A4 (cytochrome P450 family 3 subfamily A member 4)
- ABCB1 (ATP binding cassette subfamily B member 1)
- UGT1A9 (UDP glucuronosyltransferase family 1 member A9)
- CES2 (carboxylesterase 2)
- ABCC2 (ATP binding cassette subfamily C member 2)
- IMPDH1 (inosine monophosphate dehydrogenase 1)
- UGT1A8 (UDP glucuronosyltransferase family 1 member A8)
- CYP3A5 (cytochrome P450 family 3 subfamily A member 5)
